Organism: Mus musculus
Source: MSigDB 2026.2.Mm, GO molecular function

Members (10):
- Cbr4 (carbonyl reductase 4)
- Vat1l (vesicle amine transport protein 1 like)
- Cbr3 (carbonyl reductase 3)
- Aifm2 (apoptosis-inducing factor, mitochondrion-associated 2)
- Vat1 (vesicle amine transport 1)
- Adh4 (alcohol dehydrogenase 4 (class II), pi polypeptide)
- Rtn4ip1 (reticulon 4 interacting protein 1)
- Nqo2 (N-ribosyldihydronicotinamide quinone reductase 2)
- Cbr1 (carbonyl reductase 1)
- Nqo1 (NAD(P)H dehydrogenase, quinone 1)

Set: GOMF_NAD_P_H_DEHYDROGENASE_QUINONE_ACTIVITY
NAD(P)H dehydrogenase (quinone) activity
Exact source: GO:0003955
